# positive regulation of antifungal peptide biosynthetic process

Organism: Drosophila melanogaster
Source: Gene Ontology annotations
Aspect: biological process
Evidence codes: IMP mutant phenotype

Any process that activates or increases the frequency, rate, or extent of antifungal peptide biosynthesis.

Genes annotated directly (2):
- Rel (Relish): involved in, IMP PMID:10619029
- spz (spatzle): involved in, IMP PMID:10369678

Identifier: GO:0006967
Synonyms: antifungal peptide induction; antifungal polypeptide induction; up regulation of antifungal peptide biosynthetic process; up-regulation of antifungal peptide biosynthetic process; upregulation of antifungal peptide biosynthetic process
Parent terms: is a positive regulation of antifungal peptide production; is a positive regulation of antimicrobial peptide biosynthetic process; is a regulation of antifungal peptide biosynthetic process
Regulates: positively regulates antifungal peptide biosynthetic process
